Organism: Homo sapiens
Source: Enrichr library Enrichr Libraries Most Popular Genes
Set type: genes that appear most often in gene set libraries or data types
Resource: http://amp.pharm.mssm.edu/Enrichr

Genes (118):
- ABCA4 (ATP binding cassette subfamily A member 4)
- ABCC8 (ATP binding cassette subfamily C member 8)
- ABHD12 (abhydrolase domain containing 12, lysophospholipase)
- ACE (angiotensin I converting enzyme)
- ACTC1 (actin alpha cardiac muscle 1)
- AIPL1 (AIP like 1 HSP90 co-chaperone)
- AKT1 (AKT serine/threonine kinase 1)
- AKT2 (AKT serine/threonine kinase 2)
- APC (APC regulator of Wnt signaling pathway)
- APOE (apolipoprotein E)
- ARX (aristaless related homeobox)
- ATM (ATM serine/threonine kinase)
- BRAF (B-Raf proto-oncogene, serine/threonine kinase)
- BRCA2 (BRCA2 DNA repair associated)
- BRIP1 (BRCA1 interacting DNA helicase 1)
- C4A (complement C4A (Chido/Rodgers blood group))
- CACNA1A (calcium voltage-gated channel subunit alpha1 A)
- CAPN10 (calpain 10)
- CAV3 (caveolin 3)
- CCR5 (C-C motif chemokine receptor 5)
- CD151 (CD151 molecule (Raph blood group))
- CDH1 (cadherin 1)
- CDKAL1 (CDKAL1 threonylcarbamoyladenosine tRNA methylthiotransferase)
- CHEK2 (checkpoint kinase 2)
- COX15 (cytochrome c oxidase assembly factor COX15)
- CR1 (complement C3b/C4b receptor 1 (Knops blood group))
- CRX (cone-rod homeobox)
- CSRP3 (cysteine and glycine rich protein 3)
- CTLA4 (cytotoxic T-lymphocyte associated protein 4)
- DES (desmin)
- DFCTRPS (Deafness, cataract, retinitis pigmentosa, and sperm abnormalities)
- DMD (dystrophin)
- DSP (desmoplakin)
- ENPP1 (ectonucleotide pyrophosphatase/phosphodiesterase 1)
- ESR1 (estrogen receptor 1)
- EYA4 (EYA transcriptional coactivator and phosphatase 4)
- FKTN (fukutin)
- FOXP3 (forkhead box P3)
- GCGR (glucagon receptor)
- GCK (glucokinase)
- GLIS3 (GLIS family zinc finger 3)
- HNF1A (HNF1 homeobox A)
- HNF1B (HNF1 homeobox B)
- HNF4A (hepatocyte nuclear factor 4 alpha)
- IDDM11 (insulin dependent diabetes mellitus 11)
- IDDM13 (insulin dependent diabetes mellitus 13)
- IDDM15 (insulin dependent diabetes mellitus 15)
- IDDM17 (insulin dependent diabetes mellitus 17)
- IDDM18 (insulin dependent diabetes mellitus 18)
- IDDM20
- IDDM23 (Diabetes mellitus, insulin-dependent, 23)
- IDDM3 (insulin dependent diabetes mellitus 3)
- IDDM4 (insulin dependent diabetes mellitus 4)
- IDDM6 (insulin dependent diabetes mellitus 6)
- IDDM7 (insulin dependent diabetes mellitus 7)
- IDDM8 (insulin dependent diabetes mellitus 8)
- IDDMX (Diabetes mellitus, insulin-dependent, X-linked, susceptibility to)
- IFIH1 (interferon induced with helicase C domain 1)
- IGF2BP2 (insulin like growth factor 2 mRNA binding protein 2)
- INS (insulin)
- INSR (insulin receptor)
- IRF1 (interferon regulatory factor 1)
- IRS1 (insulin receptor substrate 1)
- IRS2 (insulin receptor substrate 2)
- KCNJ11 (potassium inwardly rectifying channel subfamily J member 11)
- KRAS (KRas proto-oncogene, GTPase)
- LDB3 (LIM domain binding 3)
- LIPC (lipase C, hepatic type)
- LMNA (lamin A/C)
- MAPK8IP1 (mitogen-activated protein kinase 8 interacting protein 1)
- MECP2 (methyl-CpG binding protein 2)
- MYBPC3 (myosin binding protein C3)
- MYH7 (myosin heavy chain 7)
- MYO6 (myosin VI)
- NEUROD1 (neuronal differentiation 1)
- NIDDM2 (non insulin dependent diabetes mellitus 2)
- NIDDM3 (Noninsulin-dependent diabetes mellitus 3)
- NIDDM4 (Diabetes mellitus, noninsulin-dependent)
- OAS1 (2'-5'-oligoadenylate synthetase 1)
- PALB2 (partner and localizer of BRCA2)
- PARK7 (Parkinsonism associated deglycase)
- PAX4 (paired box 4)
- PBCA (Pancreatic beta cell, agenesis of)
- PDX1 (pancreatic and duodenal homeobox 1)
- PIK3CA (phosphatidylinositol-4,5-bisphosphate 3-kinase catalytic subunit alpha)
- POLG (DNA polymerase gamma, catalytic subunit)
- PPARG (peroxisome proliferator activated receptor gamma)
- PRKAG2 (protein kinase AMP-activated non-catalytic subunit gamma 2)
- PSEN1 (presenilin 1)
- PSEN2 (presenilin 2)
- PTEN (phosphatase and tensin homolog)
- PTPN22 (protein tyrosine phosphatase non-receptor type 22)
- RETN (resistin)
- RPGR (retinitis pigmentosa GTPase regulator)
- SCN1A (sodium voltage-gated channel alpha subunit 1)
- SCN5A (sodium voltage-gated channel alpha subunit 5)
- SGCD (sarcoglycan delta)
- SLC2A1 (solute carrier family 2 member 1)
- SLC2A2 (solute carrier family 2 member 2)
- SLC2A4 (solute carrier family 2 member 4)
- SLC30A8 (solute carrier family 30 member 8)
- SUMO4 (small ubiquitin like modifier 4)
- TAGAP (T cell activation RhoGTPase activating protein)
- TBP (TATA-box binding protein)
- TCAP (titin-cap)
- TCF7L2 (transcription factor 7 like 2)
- TDP1 (tyrosyl-DNA phosphodiesterase 1)
- TNF (tumor necrosis factor)
- TNNC1 (troponin C1, slow skeletal and cardiac type)
- TNNI3 (troponin I3, cardiac type)
- TNNT2 (troponin T2, cardiac type)
- TP53 (tumor protein p53)
- TPM1 (tropomyosin 1)
- TSHR (thyroid stimulating hormone receptor)
- TTN (titin)
- TWNK (twinkle mtDNA helicase)
- UCP3 (uncoupling protein 3)
- WFS1 (wolframin ER transmembrane glycoprotein)

Gene list: OMIM Disease
